# respiratory electron transport chain (mitochondrion) (M219)

Organism: Homo sapiens
Source: Blood transcription modules (Li and others, 2014)

Genes (18):
- CYC1 (cytochrome c1)
- COX5B (cytochrome c oxidase subunit 5B)
- UQCRFS1 (ubiquinol-cytochrome c reductase, Rieske iron-sulfur polypeptide 1)
- UQCRB (ubiquinol-cytochrome c reductase binding protein)
- COX5A (cytochrome c oxidase subunit 5A)
- COX7A2L (cytochrome c oxidase subunit 7A2 like)
- ATP5MG (ATP synthase membrane subunit g)
- UQCRH (ubiquinol-cytochrome c reductase hinge protein)
- COX7B (cytochrome c oxidase subunit 7B)
- COX6C (cytochrome c oxidase subunit 6C)
- COX6A1 (cytochrome c oxidase subunit 6A1)
- UQCRQ (ubiquinol-cytochrome c reductase complex III subunit VII)
- UQCR10 (ubiquinol-cytochrome c reductase, complex III subunit X)
- UQCRC2 (ubiquinol-cytochrome c reductase core protein 2)
- UQCRC1 (ubiquinol-cytochrome c reductase core protein 1)
- COX8A (cytochrome c oxidase subunit 8A)
- COX7C (cytochrome c oxidase subunit 7C)
- COX6B1 (cytochrome c oxidase subunit 6B1)
